piRNA transcription
Caenorhabditis elegans, Gene Ontology annotations

The cellular synthesis of Piwi-interacting RNA piRNAs, a class of 24- to 30-nucleotide RNA derived from repeat or complex DNA sequence elements and processed by a Dicer-independent mechanism.

Identifier: GO:0140541
Synonyms: Piwi-associated RNA transcription; PIWI-interacting RNA transcription
Parent terms: is a DNA-templated transcription
Aspect: biological process
Evidence codes: IMP mutant phenotype

Genes annotated directly (5):
- gtf-2F2 (General transcription factor IIF subunit 2): involved in, IMP PMID:41298378
- gtf-2H2C (General transcription factor IIH subunit 2): involved in, IMP PMID:41298378
- mdt-8 (Mediator of RNA polymerase II transcription subunit 8): involved in, IMP PMID:41298378
- rpb-5 (DNA-directed RNA polymerases I, II, and III subunit RPABC1): involved in, IMP PMID:41298378
- taf-12 (Transcription initiation factor TFIID subunit 12): involved in, IMP PMID:41298378
